metaphase plate congression (GO:0051310)
Drosophila melanogaster, FlyEnrichr library GO Biological Process 2018

Set type: genes annotated to a Gene Ontology biological process

Genes (16):
Incenp Cenp-C Spc25 cid Kmn1 Ndc80 Pp1-87B Top2 Chro Nnf1b Nuf2 nudE cmet Nnf1a cana Mis12
